Organism: Canis lupus familiaris
Source: Gene Ontology annotations
Aspect: cellular component
Evidence codes: IBA biological aspect of ancestor; IEA electronic annotation

Genes annotated directly (3):
- ARID1A (AT-rich interaction domain 1A): part of, IEA
- ARID1B (AT-rich interaction domain 1B): part of, IEA
- SMARCB1 (SWI/SNF related, matrix associated, actin dependent regulator of chromatin, subfamily b, member 1): part of, IBA

GO term: brahma complex
A SWI/SNF-type complex that contains 8 to 14 proteins, including both conserved (core) and nonconserved components; contains the ATPase product of the Drosophila brm (brahma) or mammalian SMARCA2/BAF190B/BRM gene, or an ortholog thereof.
Identifier: GO:0035060
Synonyms: BRM complex
Parent terms: is a SWI/SNF superfamily-type complex
